Organism: Homo sapiens
Source: DSigDB
Evidence: PubChem bioassay activity

Targets (3):
- TDP1 (tyrosyl-DNA phosphodiesterase 1): Potency 9.2 uM; Potency 11.5821 uM; Potency 11.8856 uM
- STK33 (serine/threonine kinase 33)
- CYP3A4 (cytochrome P450 family 3 subfamily A member 4): Potency 15.8489 uM

Compound: L-741742
